# GOBP_POLARIZED_EPITHELIAL_CELL_DIFFERENTIATION

Organism: Homo sapiens
Source: MSigDB 2026.2.Hs, GO biological process

polarized epithelial cell differentiation

Members (14):
SH3BP1 MYO9A SYNE4 ZDHHC7 AJAP1 CDC42 RHOA RAB10 YAP1 MSN CAMSAP3 NHERF1 SCRIB OPHN1

Exact source: GO:0030859
